Organism: Canis lupus familiaris
Source: Gene Ontology annotations
Aspect: molecular function
Evidence codes: IEA electronic annotation

Genes annotated directly (2):
- LSS (lanosterol synthase): enables, IEA
- MMUT (methylmalonyl-CoA mutase): enables, IEA

Further genes annotated to more specific terms (25):
- PUS3 (pseudouridine synthase 3)
- PMM1 (phosphomannomutase 1)
- PGM2L1 (phosphoglucomutase 2 like 1)
- PGM2 (phosphoglucomutase 2)
- RPUSD2 (RNA pseudouridine synthase domain containing 2)
- PUS7L (pseudouridine synthase 7 like)
- PUS7 (pseudouridine synthase 7)
- PGM5 (phosphoglucomutase 5)
- PUS10 (pseudouridine synthase 10)
- TRUB2 (TruB pseudouridine synthase family member 2)
- PUSL1 (pseudouridine synthase like 1)
- TRUB1 (TruB pseudouridine synthase family member 1)
- RPUSD3 (RNA pseudouridine synthase D3)
- RPUSD1 (RNA pseudouridine synthase domain containing 1)
- PMM2 (phosphomannomutase 2)
- PGM1 (phosphoglucomutase 1)
- PGAM1 (phosphoglycerate mutase 1)
- PUS1 (pseudouridine synthase 1)
- PGM3 (phosphoglucomutase 3)
- DKC1 (dyskerin pseudouridine synthase 1)
- ALOXE3 (arachidonate lipoxygenase 3)
- BPGM (bisphosphoglycerate mutase)
- RPUSD4 (RNA pseudouridine synthase D4)
- TMEM86B (transmembrane protein 86B)
- PGAM2 (phosphoglycerate mutase 2)

GO term: intramolecular transferase activity
Catalysis of the transfer of a functional group from one position to another within a single molecule.
Identifier: GO:0016866
Synonyms: mutase activity
Parent terms: is a isomerase activity
Child terms with annotated genes: methylmalonyl-CoA mutase activity (1); pseudouridine synthase activity (13); intramolecular phosphotransferase activity (10); intramolecular aminotransferase activity (1); oxidosqualene cyclase activity (1); intramolecular hydroxytransferase activity (1)
